Organism: Drosophila melanogaster
Source: FlyEnrichr library GO Biological Process GeneRIF Predicted zscore
Set type: genes predicted for the term from their co-expression with genes already linked to it

Genes (18):
- Akap200 (A kinase anchor protein 200)
- aop (anterior open)
- cnk (connector enhancer of ksr)
- dx (deltex)
- enok (enoki mushroom)
- Ge-1 (Ge-1)
- H (Hairless)
- Ino80 (INO80 complex subunit)
- Lam (Lamin)
- nito (spenito)
- Nup153 (Nucleoporin 153kD)
- pod1 (pod1 coronin)
- Polr2A (RNA polymerase II subunit A)
- Rok (Rho kinase)
- Spc105R (Spc105-related)
- Vang (Van Gogh)
- Wnt5 (Wnt oncogene analog 5)
- XNP (XNP)

Set: negative regulation of protein tyrosine kinase activity (GO:0061099)
